Organism: Escherichia coli K-12
Source: Gene Ontology annotations
Aspect: molecular function
Evidence codes: IEA electronic annotation

Genes annotated directly (1):
- mug (stationary phase mismatch/uracil DNA glycosylase): enables, IEA

Further genes annotated to more specific terms (1):
mutY

GO term: mismatch base pair DNA N-glycosylase activity
Catalysis of the removal of single bases present in mismatches by the cleavage the N-C1' glycosidic bond between the target damaged DNA base and the deoxyribose sugar. The reaction releases a free base and leaves an apurinic/apyrimidinic (AP) site.
Identifier: GO:0000700
Parent terms: is a DNA N-glycosylase activity
Child terms with annotated genes: purine-specific mismatch base pair DNA N-glycosylase activity (1); pyrimidine-specific mismatch base pair DNA N-glycosylase activity (1)
